Gene list: xenografts
Species: Homo sapiens
Database: Harmonizome dataset GeneRIF Biological Term Annotations
Description: Transplantation between animals of different species. (Experimental Factor Ontology, EFO_0003942)
Set type: biological term
Association: gene-biological term associations from literature-supported statements describing functions of genes
Measurement: association by literature curation

Genes (112):
ABCB5, ABCC1, ABCG2, ACKR3, ACO1, AGO1, AKT1, ALDH3A1, ANGPT1, ANTXR1, APC, AR, ATP7B, AXL, BAX, CASP3, CASP9, CAV1, CCL5, CD24, CD3D, CD3G, CD44, CD46, CDK4,
CDK6, CDKN1A, CDKN1B, CTNNB1, CXCL8, CXCR4, CYP17A1, DHX29, EGFR, ENPP2, ERBB2, EWSR1, FGF8, FLI1, FLT4, FOXF1, GJB5, HIF1A, HIF3A, HOXA9, HOXC10, HPSE, HSPG2, IDO1, IGF1,
IGF1R, IL6, ING4, INSL3, IRS1, ITGAV, JAK2, KDR, KRAS, KSR1, LGALS1, LPAR1, MACC1, MCL1, MDM2, MDM4, MIR10B, MIR93, MMP2, MTAP, MTOR, NFKB1, NOTCH2, PEBP1, PIK3CA,
PIP4K2A, PIP4K2B, PLAUR, PSAP, PTEN, PTHLH, RAD21, RALBP1, RGS5, RHOA, RHOC, RUNX3, SERPINA4, SERPINE1, SERPINF1, SKP2, SLC30A1, SLC39A2, SLC39A6, SMAD3, SNRPE, SOX5, SP1, SP3, SP4,
SRC, SSTR2, STAT3, TGM2, TK1, TMF1, TP53, TYMP, VEGFA, VEGFC, WSB1, ZMYND8
